Spic (Spi-C transcription factor (Spi-1/PU.1 related))
Mus musculus, TFLink, small-scale evidence

Targets (5):
- Cd5l (CD5 antigen-like): inferred by curator [TRRUST]; PMID 16127159, 29087512
- Fcer2a (Fc receptor, IgE, low affinity II, alpha polypeptide): inferred by curator [TRRUST]; PMID 21057087, 29087512
- Fcgr2b (Fc receptor, IgG, low affinity IIb): inferred by curator [TRRUST]; PMID 29087512, 16887979
- Mmp12 (matrix metallopeptidase 12): inferred by curator [TRRUST]; PMID 16127159, 29087512
- Nfkb1 (nuclear factor of kappa light polypeptide gene enhancer in B cells 1, p105): inferred by curator [TRRUST]; PMID 29087512, 25769919
